Organism: Rattus norvegicus
Source: Gene Ontology annotations
Aspect: biological process
Evidence codes: IBA biological aspect of ancestor; IEA electronic annotation; ISO sequence orthology; ISS sequence or structural similarity; NAS non-traceable author statement

Genes annotated directly (7):
- Hdac7 (histone deacetylase 7): acts upstream of or within, ISO
- Trpv4 (transient receptor potential cation channel, subfamily V, member 4): involved in, ISS; IEA; ISO
- Lin7b (lin-7 cell polarity scaffold B): involved in, NAS PMID:10362251
- Nr1h4 (nuclear receptor subfamily 1, group H, member 4): involved in, ISO
- Flcn (folliculin): involved in, ISS; IEA; ISO
- Fscn1 (fascin actin-bundling protein 1): involved in, ISS; ISO
- Cdh2 (cadherin 2): involved in, ISS; IBA; ISO

Genes annotated directly: involved in, IBA (15):
Cdh9, Cdh6, Cdh18, Cdh11, Cdh12, Cdh22, Cdh8, Cdh17, Cdh7, Cdh10, Cdh13, Cdh24, Cdh20, Cdh15, Cdh1

Genes annotated directly: involved in, IEA; ISO (4):
Pkp4, Cldn5, Cdh5, Flot1

Further genes annotated to more specific terms (83):
Abi2, Actb, Actg1, Actg1l1, Actn4, Afdn, Ank2, Arl2, Cd9, Cgn, Cldn1, Cldn11, Cldn18, Cldn19, Cldn3, Cldn6, Clmp, Cntnap1, Ctnna1, Ctnnb1, Dlg1, Dlg5, Dsg2, Dsg3, Ect2,
Epb41l3, Ephb2, Esam, Fbf1, Fer, Fkrp, Frmpd2, Gja1, Gja5, Gjb2, Gjb6, Gjc1, Gjd3, Gnpat, Grhl2, Hipk1, Ildr1, Itgb1, Jam3, Jup, Lsr, Marveld2, Marveld3, Micall2, Mpdz,
Mpp7, Mtdh, Nfasc, Nphs1, Ocln, Pak2, Pard3, Patj, Pdcd6ip, Pecam1, Pkn2, Pkp1, Pkp2, Pkp3, Pmp22, Pof1b, Prkca, Ptpro, Rab13, Ramp2, Rhoa, Rhoc, Slc32a1, Slc39a9, Smad7,
Srf, Tbcd, Tjp1, Ugt8, Vcl, Wdr1, Wnt11, Zfp703

GO term: cell-cell junction assembly
The aggregation, arrangement and bonding together of a set of components to form a junction between cells.
Identifier: GO:0007043
Synonyms: intercellular junction assembly
Parent terms: is a cell junction assembly; is a cell-cell junction organization
Child terms with annotated genes: desmosome assembly (8); gap junction assembly (8); paranodal junction assembly (8); adherens junction assembly (15); filtration diaphragm assembly (3); apical junction assembly (44); tight junction assembly (46)
